Organism: Gallus gallus
Source: Gene Ontology annotations
Aspect: biological process
Evidence codes: IEA electronic annotation

Genes annotated directly (1):
- MAT1A (methionine adenosyltransferase 1A): involved in, IEA

GO term: L-methionine catabolic process
The chemical reactions and pathways resulting in the breakdown of L-methionine.
Identifier: GO:0009087
Synonyms: methionine breakdown; methionine catabolism; methionine degradation
Parent terms: is a sulfur amino acid catabolic process; is a L-methionine metabolic process; is a amino acid catabolic process; is a proteinogenic amino acid catabolic process
